# TBA (M170)

Organism: Homo sapiens
Source: Blood transcription modules (Li and others, 2014)

Genes (12):
ABCA8 ADGRF5 ADGRL2 ADGRL4 CHL1 ECM2 EFEMP1 GHR GNG12 IL33 MPDZ VGLL3
